error-free translesion synthesis
Candida tropicalis MYA-3404, Gene Ontology annotations

The conversion of DNA-damage induced single-stranded gaps into large molecular weight DNA after replication by using a specialized DNA polymerase or replication complex to insert a defined nucleotide across the lesion. This process does not remove the replication-blocking lesions but does not causes an increase in the endogenous mutation level. For S. cerevisiae, RAD30 encodes DNA polymerase eta, which incorporates two adenines. When incorporated across a thymine-thymine dimer, it does not increase the endogenous mutation level.

Identifier: GO:0070987
Parent terms: is a translesion synthesis
Aspect: biological process
Evidence codes: IEA electronic annotation

Genes annotated directly (1):
- CTRG_03903 (deoxycytidyl transferase): acts upstream of or within, IEA
